Phenotype: spicule insertion defective
Species: Caenorhabditis elegans
Database: WormBase phenotype annotations
Description: Males exhibit defects in the insertion of the male copulatory spicules into the mating partner. In C. elegan spicule insertion behavior initiates when the male cloaca contacts the vulva. During most mating encounters, the spicule tips will prod the vulva continuously until they partially penetrate, which then causes the protractors to contract completely so that the spicules extend through the vulva.
Identifier: WBPhenotype:0000279
Parent terms: is a male mating defective; is a post hermaphrodite contact variant
Child terms with annotated genes: spicule protraction variant (12); periodic spicule prodding defective (2)

Genes whose perturbation gives this phenotype (8):
- egl-8 (1-phosphatidylinositol 4,5-bisphosphate phosphodiesterase;1-phosphatidylinositol 4,5-bisphosphate phosphodiesterase beta egl-8;Phosphoinositide phospholipase C): (RNAi) WBPaper00026608
- cod-10: (allele) WBPaper00053313
- cod-6: (allele) WB:WBVar00248933
- cod-2: (allele) WBPaper00053313
- cod-7: (allele) WB:WBVar00248935
- cod-1: (allele) WB:WBVar00248937
- cod-4: (allele) WB:WBVar00248930
- egl-19 (Voltage-dependent L-type calcium channel subunit alpha): (allele) WBPaper00031871

Further genes annotated to more specific terms (14):
- daf-2 (Insulin-like receptor subunit beta;Protein kinase domain-containing protein;receptor protein-tyrosine kinase)
- egl-2 (Potassium voltage-gated channel protein eag)
- F16B3.4 (ncRNA)
- itr-1 (Inositol 1,4,5-trisphosphate receptor itr-1)
- lev-11 (Levamisole resistant protein 11;Tropomyosin;Tropomyosin isoforms a/b/d/f;Tropomyosin isoforms c/e)
- mup-2 (Troponin T)
- plc-3 (1-phosphatidylinositol 4,5-bisphosphate phosphodiesterase gamma plc-3)
- tnt-2 (Troponin T)
- tnt-3 (TropoNin T;Troponin T)
- tnt-4 (Troponin T, skeletal muscle)
- unc-103 (Cyclic nucleotide-binding domain-containing protein;Potassium voltage-gated channel unc-103)
- unc-43 (Calcium/calmodulin-dependent protein kinase II association-domain domain-containing protein;Calcium/calmodulin-dependent protein kinase type II)
- unc-55 (Nuclear hormone receptor unc-55)
- unc-7 (Innexin;Innexin unc-7)
